# embryonic abdominal segment 5

Organism: Drosophila melanogaster
Source: FlyBase phenotype annotations (phenotypic class, or the anatomical structure affected)

Any abdominal segment 5 of the embryo.

Genes whose perturbation gives this phenotype (34):
- upd1 (unpaired 1): upd1<YM55> PMID:16277982; upd1<YC43> PMID:16277982
- Acsl (Acyl-CoA synthetase long-chain): Acsl<1> PMID:21385576; Acsl<1> (maternal effect) PMID:21385576; Acsl<8> (maternal effect) PMID:21385576
- esc (extra sexcombs): esc<unspecified> PMID:6631324
- dome (domeless): dome<G0441> (non-rescuable maternal effect) PMID:11825879; dome<G0217> (germline clone) PMID:11696329
- gt (giant): gt<YA82>
- Asx (Additional sex combs): Asx<22P4> PMID:22096074
- caly (calypso): caly<2> (maternal effect) PMID:17717194
- hop (hopscotch): hop<2> (non-rescuable maternal effect) PMID:11825879; hop<2> PMID:8608595
- Kr (Kruppel): Kr<9>; Kr<unspecified>; Kr<9> PMID:3917552
- rl (rolled): rl<Sem> (maternal effect) PMID:8124723
- X-162-11 (X-162-11): X-162-11<X-162-11>
- abd-A (abdominal A): abd-A<M1> PMID:1353440
- Pcl (Polycomblike): Pcl<unspecified>
- swa (swallow): swa<unspecified>
- alb (alberich): alb<404>
- cri: cri<1> PMID:11973305
- put (punt): put<88> (heat sensitive) PMID:9504926; put<51> (heat sensitive) PMID:9504926; put<62> (heat sensitive) PMID:9504926; 1 more
- exd (extradenticle): exd<2> (ventral) PMID:1976570
- tor (torso): tor<11D> (heat sensitive) PMID:8384582
- kni (knirps): kni<IIIE48>
- pum (pumilio): pum<unspecified>
- Stat92E (Signal-transducer and activator of transcription protein at 92E): Stat92E<6349> (germline clone) PMID:16277982; Stat92E<06346> PMID:8608595; Stat92E<06346> (maternal effect) PMID:12183376; 1 more
- osk (oskar): osk<unspecified>
- Pc (Polycomb): Pc<unspecified>; Pc<3> PMID:15893978
- vas (vasa): vas<unspecified>
- bcd (bicoid): bcd<Z.Tag:HA> PMID:11923203; bcd<unspecified>
- X-200-22 (X-200-22): X-200-22<X-200-22>
- odd (odd skipped): odd<hd1> (anterior) PMID:2120051
- tud (tudor): tud<unspecified> (maternal effect)
- nanos (nanos): nanos<unspecified>; nanos<L7>
- vls (valois): vls<unspecified> (maternal effect)
- stau (staufen): stau<unspecified>
- psq (pipsqueak): psq<P1> (maternal effect) PMID:8306882; psq<P1>; psq<RV34a> (maternal effect) PMID:8306882; 2 more
- upd3 (unpaired 3): upd3<UE69> PMID:16277982

Identifier: FBbt:00000177
Parent terms: is a abdominal segment 5; is a embryonic anterior abdominal segment
